# periconceptional

Organism: Homo sapiens
Source: Harmonizome dataset GeneRIF Biological Term Annotations
Set type: biological term
Association: gene-biological term associations from literature-supported statements describing functions of genes
Measurement: association by literature curation

Genes (7):
- ABCB1 (ATP binding cassette subfamily B member 1)
- CYP1A1 (cytochrome P450 family 1 subfamily A member 1)
- IGF2 (insulin like growth factor 2)
- MTHFR (methylenetetrahydrofolate reductase)
- PDGFRA (platelet derived growth factor receptor alpha)
- SLC19A1 (solute carrier family 19 member 1)
- TYMS (thymidylate synthetase)
